# Death associated protein kinases (DAPK)

Organism: Homo sapiens
Source: HGNC gene groups

References: PMID:24220854.

Members (5):
DAPK1, DAPK2, DAPK3, STK17A, STK17B

Identifier: HGNC group 1021
Parent terms: subgroup of CAMK kinase families
